canonical glycolysis
Arabidopsis thaliana, Gene Ontology annotations

The glycolytic process that begins with the conversion of glucose to glucose-6-phosphate by glucokinase activity. Glycolytic processes are the chemical reactions and pathways resulting in the breakdown of a carbohydrate into pyruvate, with the concomitant production of a small amount of ATP.

Identifier: GO:0061621
Parent terms: is a glucose catabolic process; is a glycolytic process through glucose-6-phosphate
Aspect: biological process
Evidence codes: IBA biological aspect of ancestor

Genes annotated directly (2):
- AT1G22170 (Phosphoglycerate mutase family protein): involved in, IBA
- PGM: involved in, IBA
